Organism: Homo sapiens
Source: Harmonizome dataset Reactome Pathways 2024
Set type: pathway
Association: protein-pathway associations from curated pathways
Measurement: association by literature curation

Genes (8):
MLXIPL STK11 PRKAG2 ADIPOR1 PRKAB2 PRKAA2 ADIPOR2 ADIPOQ

Set: AMPK inhibits chREBP transcriptional activation activity
Link: https://reactome.org/PathwayBrowser/#/R-HSA-163680
